NKX3-2 (NK3 homeobox 2)
Homo sapiens, ChEA3 tissue library, prostate

Content: genes co-expressed with the factor in samples of this tissue

Co-expressed genes (300):
RXFP3, FAM53A, ACTG1P1, RP11-15B17.2, TRIM61, SLC4A9, HGFAC, CFAP184, TEKT4, FOXD4L1, TOB2P1, RP11-384L8.2, HMGB3P22, KRT8P12, PRAMEF12, IL38, OR7E122P, RP11-669B18.1, SNAI1P1, GDF9, GNAT1, RP11-466G12.2, RP11-478C6.1, RP11-72M10.4, PLAC8L1,
CCDC121, TMED10P2, C3orf22, NME5, BRD9P2, CTD-2015H6.2, DUX4L9, RP11-163O19.8, CTD-2195M15.1, RP11-530A18.1, RP11-648M2.1, AC009237.2, IL17B, AC009237.11, CSPG5, FAM170A, GUSBP6, RPL6P9, DAP3P2, TXNRD3, RP11-546B8.3, CTXN3, RP11-390G14.1, HELT, DDTP1,
RP11-373N24.2, RP11-123J14.4, RP11-731C17.1, RP11-798K23.5, HMGB3P3, ROPN1, HESX1, TUSC2, SLC34A1, CFAP100, RP11-435F17.3, RP1-130G2.1, ZNF879, SEPHS2P1, RP11-708J19.3, RAB5CP2, RP3-336K20__B.2, AC007969.4, AC010900.2, RPS17P1, RPLP1P6, AC069213.4, RPSAP39, RPL7P18, AQP12A,
RP11-440D17.5, RP11-480D4.4, RP11-57B24.1, RP4-801G22.3, CTD-2301A4.1, AC092578.1, RP4-771M4.2, AQP12B, MTND4LP17, RP11-690C23.3, MTND3P16, TTC23L, RP4-633H17.2, AC096649.1, MSGN1, RP11-756P10.1, RP11-395C3.1, CAMK2N2, LIN28AP1, MCFD2P1, AC016561.1, CTD-2593A12.3, RP11-1029M24.1, BCL2L12P1, Z95704.3,
RP4-682E18.1, RP11-270B14.1, RP3-522D1.2, CYCSP12, CTD-2235C13.1, RP11-136I13.1, ALG1L6P, RP11-122G18.9, AC092933.3, ACOT12, ASS1P7, SMIM23, PRR7, RP11-529F4.1, UBL5P3, A4GNT, TVP23BP1, POU4F3, RP11-157J24.1, AC092159.1, LTC4S, CTC-447K7.1, ZKSCAN4, DPPA2P3, PABPC1P7,
TRIML1, MAS1L, C1orf185, OR7E59P, FAM174A, RPL3P13, LARP1P1, RP11-98D18.7, MRPL50P1, SEPHS1P6, GNL3LP1, CTC-563A5.4, SETP17, AC005041.11, CTD-3214H19.12, RP5-837O21.2, EEFSEC, DGKQ, H1-8, RPL21P42, RP11-369K17.2, ZNHIT2, NPY5R, VN1R13P, CBX8,
GTF3AP1, ELOCP21, SERP1, PRSS46P, RP11-478C6.6, FTH1P10, RPL7P17, RP11-201K10.3, CTD-2522B17.8, NEU4, SLC50A1, OR13Z3P, GABRG1, COX6B1P5, RP11-492I2.1, RP11-416H1.1, SLC6A7, RP11-447L10.1, MRPL57P3, TEX44, UBTFL8, DDX11L10, MTCO3P9, RP11-447H19.4, RP11-457M11.6,
MTCO2P21, RP3-520B18.1, RP13-585F24.1, MARK3P3, MAGEF1, HSPE1P23, RP5-966M1.7, RP11-517B11.6, UFSP1, AC007679.4, AC132008.1, COX17, BTN1A1, KRTCAP3, SPZ1, ALG1L7P, KRT18P63, HMGA1P2, CDHR2, IRX2-DT, ENSA, ZDHHC19, VN1R20P, CTC-428G20.1, TRMT10A,
ZNF602P, GBA3, EIF3KP1, GPR27, RPL23AP40, HSD3BP3, RP11-332L8.1, RP11-449H3.2, RP11-550I24.3, GAPDHP47, GAL3ST2, GMPSP1, AC015977.5, RP11-451H23.1, RP11-281O15.7, RP11-445J14.1, GAPDHP71, NCBP2AS2, GLYATL2, BLOC1S4, RPL12P21, UQCC5, RPL17P17, EFCC1, LRRC14B,
TIGD6, CFAP99, RP11-10L12.1, TBCA, GTF2F2P1, RP11-456N14.6, RP11-72K17.1, SERF1B, OR14L1, BNIP1, RP11-723O4.3, RP11-206P5.2, RP11-83A24.1, C5orf52, RP11-651P23.2, TTC29, TIGD4, STBD1, ZSCAN16, CSAG3, NPRL2, ZNF467, FGF18, ZNF732, RP11-10K17.3,
TEX264, RP11-113A11.1, HTR1F, AC010468.1, SLC25A31, PMVK, EFNA3, TMA7, RPS3AP25, RPL38P4, RP11-539G18.1, RP11-738O11.13, DAZL, CGREF1, RBBP8NL, SCAND1, KBTBD8, LRPAP1, RP11-461G12.2, XBP1P1, PODXL2, CCDC185, ZNF454, RP11-71B7.1, PCCB,
IMPDH2, C6orf52, TMPRSS11CP, COX20P2, RP11-764I5.1, LMAN2, UQCRQ, AC007325.4, NICOL1, CTC-559E9.6, NPPC, HUS1B, ZNF474, RP11-26H16.4, PARL, RP11-65E22.2, RPL7P15, RBM15B, SEC61A1, SLC31A1P1, AC068134.10, ZBED8, AOX3P, MKRN9P, NEURL2
